GO Biological Process Annotations 2025
Organism: Homo sapiens
Source: Harmonizome
curated annotations of genes with biological processes

pyrimidine nucleoside biosynthetic process: TK2, UCKL1
  The chemical reactions and pathways resulting in the formation of one of a family of organic molecules consisting of a pyrimidine base covalently bonded to a sugar ribose (a ribonucleoside) or deoxyribose (a deoxyribonucleoside). (Gene Ontology, GO_0046134)
ameloblast differentiation: ENAM, NTF4, PKP1, TJP1
noradrenergic neuron fate commitment: ASCL1
  The process in which the developmental fate of a cell becomes restricted such that it will develop into a noradrenergic neuron. (Gene Ontology, GO_0003359)
homocysteine catabolic process: BLMH, LOC102724560, MTRR
  The chemical reactions and pathways resulting in the breakdown of homocysteine, the amino acid alpha-amino-gamma-mercaptobutanoic acid. (Gene Ontology, GO_0043418)
nephric duct formation: BMP4, GATA3, PAX2
  The developmental process pertaining to the initial formation of a nephric duct. A nephric duct is a tube that drains a primitive kidney. (Gene Ontology, GO_0072179)
kinin cascade: F12
  A series of reactions that takes place outside the cell that occur as a result of by-products of tissue damage, including collagen, cartilage, and basement membrane. The ultimate product of the kinin cascade include kallidin and bradykinin, agents known to induce smooth muscle contraction, vasoconstriction, and increased vascular permeability. (Gene Ontology, GO_0002254)
dihydrobiopterin metabolic process: QDPR
  The chemical reactions and pathways involving a dihydrobiopterin, a reduced pteridine derivative related to folic acid; it acts as an electron carrier in tyrosine biosynthesis and its quinoid form is produced by oxidation of tetrahydrobiopterin in several biological hydroxylation reactions. (Gene Ontology, GO_0051066)
specification of mesonephric tubule identity: OSR1
  The process in which the tubules of the mesonephros acquire their identity. (Gene Ontology, GO_0072167)
negative regulation of phosphatidylcholine catabolic process: APOC1
  Any process that decreases the rate, frequency or extent of phosphatidylcholine catabolism. Phosphatidylcholine catabolic processes are the chemical reactions and pathways resulting in the breakdown of phosphatidylcholines, any of a class of glycerophospholipids in which the phosphatidyl group is esterified to the hydroxyl group of choline. (Gene Ontology, GO_0010900)
10-formyltetrahydrofolate biosynthetic process: MTHFD1, MTHFD1L
putrescine metabolic process: AOC1, PAOX, SAT2
  The chemical reactions and pathways involving putrescine, 1,4-diaminobutane; putrescine can be formed by decarboxylation of ornithine and is the metabolic precursor of spermidine and spermine. (Gene Ontology, GO_0009445)
resolution of DNA recombination intermediates: BLM, GEN1, RMI1, RMI2, TOP3A, XRCC3
uterus development: GATA3, LHX1, RBP4, TGFB2
  The reproductive developmental process whose specific outcome is the progression of the uterus over time, from its formation to the mature structure. (Gene Ontology, GO_0060065)
regulation of establishment of blood-brain barrier: ADGRA2
  Any process that modulates the rate, frequency or extent of the establishment of the blood-brain barrier, a selectively permeable structural and functional barrier that exists between the capillaries and the brain. (Gene Ontology, GO_0090210)
xylulose metabolic process: DCXR, XYLB
  The chemical reactions and pathways involving xylulose, the ketopentose threo-2-pentulose. (Gene Ontology, GO_0005997)
imitative learning: CNTNAP2, NRXN1, NRXN2, SHANK3, SLC6A4, STRA6
  Learning in which new behaviors are acquired through imitation. (Gene Ontology, GO_0098596)
spermidine biosynthetic process: NPR2, SRMS
  The chemical reactions and pathways resulting in the formation of spermidine, N-(3-aminopropyl)-1,4-diaminobutane. (Gene Ontology, GO_0008295)
snoRNA splicing: RNF113A, RNF113B
cellular response to fructose stimulus: SLC26A6, SLC2A5, XBP1
  Any process that results in a change in state or activity of a cell (in terms of movement, secretion, enzyme production, gene expression, etc.) as a result of a fructose stimulus. (Gene Ontology, GO_0071332)
negative regulation of smooth muscle contraction: DOCK4, DOCK5, SOD1
  Any process that stops, prevents, or reduces the frequency, rate or extent of smooth muscle contraction. (Gene Ontology, GO_0045986)
negative regulation of developmental pigmentation: TPCN2
  Any process that decreases the frequency, rate or extent of the developmental process that results in the deposition of coloring matter in an organism. (Gene Ontology, GO_0048086)
cardiac fibroblast cell development: TGFBR3
CD8-positive, alpha-beta T cell lineage commitment: TOX
  The process in which an immature T cell becomes committed to becoming a CD8-positive, alpha-beta T cell. (Gene Ontology, GO_0043375)
determination of dorsal/ventral asymmetry: AIDA, CER1, GREM1, LINC02762, WNT8B
negative regulation of sterol transport: APOA2, APOC1, APOC2, NFKBIA
  Any process that stops, prevents, or reduces the frequency, rate or extent of the directed movement of sterols into, out of or within a cell, or between cells, by means of some agent such as a transporter or pore. (Gene Ontology, GO_0032372)
Toll signaling pathway: IRAK1, IRAK2, IRAK3, IRAK4, MYD88, PALM3
  A series of molecular signals initiated by the binding of an extracellular ligand to the receptor Toll on the surface of a target cell, and ending with regulation of a downstream cellular process, e.g. transcription. (Gene Ontology, GO_0008063)
negative regulation of satellite cell differentiation: AKIRIN1, EPHB1, MSTN, SIRT2, SIX4
  Any process that stops, prevents or reduces the frequency, rate or extent of satellite cell differentiation. (Gene Ontology, GO_1902725)
alpha-beta T cell lineage commitment: CTSL, TOX
  The process in which a pro-T cell becomes committed to becoming an alpha-beta T cell. (Gene Ontology, GO_0002363)
germ-line stem cell division: TDRD12
  The self-renewing division of a germline stem cell to produce a daughter stem cell and a daughter germ cell, which will divide to form the gametes. (Gene Ontology, GO_0042078)
regulation of neurotransmitter uptake: APP, FLOT1, ITGB3, PRKN
  Any process that modulates the frequency, rate or extent of the directed movement of a neurotransmitter into a neuron or glial cell. (Gene Ontology, GO_0051580)
